Transcription factor: IRF1 (interferon regulatory factor 1)
Species: Homo sapiens
Database: ChEA3 tissue library, retina
Content: genes co-expressed with the factor in samples of this tissue

Co-expressed genes (299):
IL4R, C10orf55, STK10, ETV6, TMEM63A, OAS3, SLC25A37, SLFN12, ZNF716, THSD4, SPATS2, ETS1, CASP8, PARP14, TRIM38, RBMS2, ERRFI1, TAP2, TLR2, MAVS, AC023283.1, OSMR, CASP4, TMEM40, RPA4,
ARHGAP31, RNF213, TRPM4, NUMB, CPNE2, IL31RA, IL10RB, CD37, LAT2, NFKB1, DENND3, TMEM267, WT1, PPFIBP1, APOBEC3F, TNFSF15, CT62, TTPAL, SHC1, RP11-64D22.5, DSE, ULBP1, APOL1, SQOR, TRIM14,
HRH1, ADGRE5, ASCC1, TGM2, CXCL2, ARHGAP29, MCOLN3, TRIM7, IFIH1, AL354822.1, IL1A, SERPINB8, WDR55, EVI2B, CYP2F1, MICB, FCHSD1, ECE1, MLKL, SLC9A5, ADAP2, GAPDHP39, DFFA, KCTD9P5, FGD6,
TEP1, YARS1, VDR, NFKBIA, PTPRJ, SRGAP1, HCAR1, PRXL2C, EBI3, NUGGC, LPP, APOBEC3D, URB1, ZC3HAV1, SIGLEC15, RIGI, ABCC3, SATB2, CD109, MYEOV, SP100, ACTL11P, IL27RA, AFAP1L1, SP140L,
ATP2C2, S100A11, VSTM1, ISG20, LIPC, SMIM12, NIBAN1, PSORS1C1, SRGAP2C, SNX9, FRMD8, MICAL2, SLCO2B1, TRIM25, SLC23A3, TAPBP, GFI1, RP11-754I20.1, ZNFX1, UBASH3B, GTF2IP13, AP3B1, CHST7, PLP2, RHEX,
NTAN1, ATG7, RP11-381O7.3, RP11-428P16.2, SVIL, PRKAG2, ACP7, VWDE, SLC9A7, LIF, CH17-472G23.2, DTX3L, S100A6, CXorf38, LRRFIP1, HELZ2, ADAT1, SUCNR1, PRSS22, ANXA4, ARHGEF5, CTD-2370N5.3, FKBP1A, USP25, RP13-39P12.2,
CD44, APOBEC3G, APOBEC3B, IFNAR2, MTMR12, PLAU, LAMB3, RPS26P30, TYMP, FXYD5, ENTPD5, AADACL2, DDX27, PSD4, SNX18P3, TGM4, CDK12, RAD21L1, TRIM56, SPDYE2, SYNJ2, SYTL1, RP11-248E9.7, PSMB9, SECTM1,
MIDEAS, ITPR3, CXCL8, RAP2B, ZFP64, IL17RA, AHCYP5, PFN1, ASAP1, ARHGEF28, GFPT2, NR6A1, NFAT5, KIAA1671, IL12RB2, RELB, BICC1, PPARG, TXK, AC098614.2, RBPJL, PTPN14, CLDN16, FBLIM1, CD40,
PEDS1-UBE2V1, LILRB3, ESYT1, GPRC5D, UBE2V1P1, DNAH5, APOL6, CLDN4, LA16C-431H6.6, RP11-430H12.2, IL6R, ZNF600, NFKB2, TNFSF18, SAMHD1, SLC4A11, ARHGEF35, ANO6, RP11-33O4.2, SMG9, ERAP1, MYO19, SVIL2P, AP5S1, STAG3L2,
ERBB3, SPDYE1, CAV2, DGAT2, DIAPH1, TFPI, MEAK7, SERPIND1, ORC2, MT1JP, NBPF3, DUXAP9, UGGT1, BATF3, PSMD9, NDUFA9P1, GPR39, STAG3L3, ST3GAL2, WNT7B, KLF6, NQO1, PGPEP1, NAP1L4P1, OR7E128P,
ZNF674, STX11, BAIAP2L1, SLC38A2, ADGRG6, CTC-479C5.12, TBC1D8, MTHFD1L, AC013410.1, RP11-465B22.3, POU5F1, F2, NDE1, MARK2P8, MAP4K2, RP11-203M5.6, RP13-492C18.1, RP5-1049G16.4, FMNL3, CTD-2372A4.1, IL15, FLT3LG, S100A10, AHNAK, TM4SF18,
PAX9, SIRPB1, BTN3A2, TNF, GCNT1P3, SLC1A5, SLC6A16, RP11-758B24.1, SNAI1, APOBEC3C, C20orf144, LAMP3, SLFN13, PAX8, NBEAL1, SEPTIN7P1, SH3BP1, ETV4, IRAK2, RP11-390M11.1, SLC22A20P, SP110, IER3, CTSC
